Organism: Homo sapiens
Source: miEAA, GO Annotations indirect mature

microRNAs (281):
hsa-let-7b-5p, hsa-miR-101-5p, hsa-miR-103a-3p, hsa-miR-106a-5p, hsa-miR-106b-5p, hsa-miR-107, hsa-miR-10a-5p, hsa-miR-10b-5p, hsa-miR-1184, hsa-miR-1205, hsa-miR-122-5p, hsa-miR-1228-3p, hsa-miR-1233-5p, hsa-miR-1234-3p, hsa-miR-1249-5p, hsa-miR-1273h-5p, hsa-miR-1277-5p, hsa-miR-1287-5p, hsa-miR-129-5p, hsa-miR-1302, hsa-miR-130b-3p, hsa-miR-130b-5p, hsa-miR-1324, hsa-miR-139-5p, hsa-miR-142-3p,
hsa-miR-146a-3p, hsa-miR-1470, hsa-miR-148a-3p, hsa-miR-148b-3p, hsa-miR-149-3p, hsa-miR-152-3p, hsa-miR-153-3p, hsa-miR-155-5p, hsa-miR-15a-5p, hsa-miR-15b-5p, hsa-miR-16-2-3p, hsa-miR-16-5p, hsa-miR-17-3p, hsa-miR-17-5p, hsa-miR-1825, hsa-miR-1827, hsa-miR-185-5p, hsa-miR-1908-5p, hsa-miR-190a-3p, hsa-miR-1910-3p, hsa-miR-192-5p, hsa-miR-195-3p, hsa-miR-195-5p, hsa-miR-1976, hsa-miR-199a-3p,
hsa-miR-199a-5p, hsa-miR-19a-3p, hsa-miR-19b-3p, hsa-miR-20a-5p, hsa-miR-20b-5p, hsa-miR-211-3p, hsa-miR-214-3p, hsa-miR-215-5p, hsa-miR-218-2-3p, hsa-miR-219a-1-3p, hsa-miR-221-3p, hsa-miR-224-5p, hsa-miR-2467-3p, hsa-miR-296-3p, hsa-miR-302a-3p, hsa-miR-302a-5p, hsa-miR-302b-3p, hsa-miR-302c-3p, hsa-miR-302d-3p, hsa-miR-302e, hsa-miR-3065-5p, hsa-miR-30b-3p, hsa-miR-30c-1-3p, hsa-miR-30c-2-3p, hsa-miR-31-5p,
hsa-miR-3122, hsa-miR-3124-3p, hsa-miR-3126-5p, hsa-miR-3130-5p, hsa-miR-3135b, hsa-miR-3136-3p, hsa-miR-3149, hsa-miR-3158-5p, hsa-miR-3159, hsa-miR-3163, hsa-miR-3165, hsa-miR-3185, hsa-miR-324-5p, hsa-miR-328-3p, hsa-miR-329-3p, hsa-miR-338-5p, hsa-miR-339-5p, hsa-miR-34a-3p, hsa-miR-3613-3p, hsa-miR-3614-5p, hsa-miR-3619-5p, hsa-miR-362-3p, hsa-miR-3665, hsa-miR-3672, hsa-miR-3674,
hsa-miR-3678-3p, hsa-miR-3679-3p, hsa-miR-3680-3p, hsa-miR-3689a-3p, hsa-miR-3689b-3p, hsa-miR-3689c, hsa-miR-372-3p, hsa-miR-373-3p, hsa-miR-376c-3p, hsa-miR-377-5p, hsa-miR-383-3p, hsa-miR-3907, hsa-miR-3909, hsa-miR-3912-5p, hsa-miR-3913-5p, hsa-miR-3922-5p, hsa-miR-3925-5p, hsa-miR-3941, hsa-miR-3944-5p, hsa-miR-3974, hsa-miR-410-3p, hsa-miR-4257, hsa-miR-4273, hsa-miR-4298, hsa-miR-4306,
hsa-miR-4421, hsa-miR-4428, hsa-miR-4433a-3p, hsa-miR-4436a, hsa-miR-4436b-3p, hsa-miR-4469, hsa-miR-448, hsa-miR-4482-5p, hsa-miR-449b-3p, hsa-miR-4506, hsa-miR-450a-1-3p, hsa-miR-450b-5p, hsa-miR-4514, hsa-miR-4524a-3p, hsa-miR-4524b-3p, hsa-miR-4539, hsa-miR-4633-3p, hsa-miR-4640-5p, hsa-miR-4644, hsa-miR-4648, hsa-miR-4651, hsa-miR-466, hsa-miR-4667-3p, hsa-miR-4668-5p, hsa-miR-4672,
hsa-miR-4677-5p, hsa-miR-4680-5p, hsa-miR-4684-5p, hsa-miR-4685-5p, hsa-miR-4690-5p, hsa-miR-4691-3p, hsa-miR-4692, hsa-miR-4700-3p, hsa-miR-4708-3p, hsa-miR-4716-5p, hsa-miR-4719, hsa-miR-4726-5p, hsa-miR-4728-5p, hsa-miR-4732-5p, hsa-miR-4736, hsa-miR-4742-5p, hsa-miR-4757-5p, hsa-miR-4762-3p, hsa-miR-4766-5p, hsa-miR-4768-3p, hsa-miR-4778-5p, hsa-miR-4786-3p, hsa-miR-4786-5p, hsa-miR-4794, hsa-miR-4802-3p,
hsa-miR-487a-5p, hsa-miR-487b-5p, hsa-miR-5000-3p, hsa-miR-5011-5p, hsa-miR-502-5p, hsa-miR-504-3p, hsa-miR-507, hsa-miR-512-3p, hsa-miR-519d-3p, hsa-miR-520a-3p, hsa-miR-520b-3p, hsa-miR-520c-3p, hsa-miR-520d-3p, hsa-miR-520e-3p, hsa-miR-526b-3p, hsa-miR-541-5p, hsa-miR-544a, hsa-miR-548c-3p, hsa-miR-552-3p, hsa-miR-556-3p, hsa-miR-557, hsa-miR-561-3p, hsa-miR-5689, hsa-miR-5699-3p, hsa-miR-571,
hsa-miR-584-5p, hsa-miR-589-5p, hsa-miR-590-3p, hsa-miR-593-3p, hsa-miR-603, hsa-miR-6069, hsa-miR-608, hsa-miR-6089, hsa-miR-6165, hsa-miR-648, hsa-miR-6500-3p, hsa-miR-6500-5p, hsa-miR-6504-3p, hsa-miR-6508-3p, hsa-miR-6511a-5p, hsa-miR-6513-5p, hsa-miR-660-3p, hsa-miR-664a-5p, hsa-miR-6716-5p, hsa-miR-6732-3p, hsa-miR-6739-3p, hsa-miR-6744-3p, hsa-miR-6749-3p, hsa-miR-6751-5p, hsa-miR-6752-5p,
hsa-miR-6756-5p, hsa-miR-6765-3p, hsa-miR-6766-5p, hsa-miR-6771-3p, hsa-miR-6778-5p, hsa-miR-6779-3p, hsa-miR-6779-5p, hsa-miR-6780a-5p, hsa-miR-6785-5p, hsa-miR-6788-5p, hsa-miR-6797-5p, hsa-miR-6799-5p, hsa-miR-6803-5p, hsa-miR-6808-5p, hsa-miR-6818-3p, hsa-miR-6832-5p, hsa-miR-6835-5p, hsa-miR-6837-5p, hsa-miR-6842-5p, hsa-miR-6849-3p, hsa-miR-6852-3p, hsa-miR-6864-3p, hsa-miR-6874-5p, hsa-miR-6875-5p, hsa-miR-6880-5p,
hsa-miR-6882-5p, hsa-miR-6883-5p, hsa-miR-6893-5p, hsa-miR-6895-3p, hsa-miR-7-1-3p, hsa-miR-7-2-3p, hsa-miR-7106-5p, hsa-miR-7107-5p, hsa-miR-7110-5p, hsa-miR-7113-5p, hsa-miR-7155-3p, hsa-miR-7156-3p, hsa-miR-7156-5p, hsa-miR-758-5p, hsa-miR-761, hsa-miR-769-5p, hsa-miR-7843-3p, hsa-miR-7845-5p, hsa-miR-7976, hsa-miR-8055, hsa-miR-8081, hsa-miR-8485, hsa-miR-873-5p, hsa-miR-874-3p, hsa-miR-877-5p,
hsa-miR-887-5p, hsa-miR-889-3p, hsa-miR-92b-5p, hsa-miR-93-5p, hsa-miR-940, hsa-miR-942-3p

microRNA set: virion assembly (GO:0019068)
